regulation of TORC1 signaling
Sus scrofa, Gene Ontology annotations

Any process that modulates the frequency, rate or extent of TORC1 signaling.

Identifier: GO:1903432
Synonyms: regulation of TORC1 signal transduction
Parent terms: is a regulation of TOR signaling
Regulates: regulates TORC1 signaling
Child terms with annotated genes: negative regulation of TORC1 signaling (41); positive regulation of TORC1 signaling (49)
Aspect: biological process
Evidence codes: IBA biological aspect of ancestor; IEA electronic annotation

Genes annotated directly (1):
- C9orf72 (C9orf72-SMCR8 complex subunit): involved in, IBA

Genes annotated directly: involved in, IEA (10):
RRAGC, SAR1A, SAMTOR, DYRK3, SESN2, SAR1B, SMCR8, CTNS, DGKQ, KICS2

Further genes annotated to more specific terms (79):
A0A287A0E5 A0A5G2Q9Z5 AKT1S1 ATM ATP6V0D1 ATP6V1A ATXN3 CASTOR1 CASTOR2 CEP192 CLEC16A CUL3 DEPDC5 DEPTOR EP300 FLCN FNIP1 FNIP2 GPR137B GPR137C GPR155 ITFG2 KLHL22 KPTN LAMTOR2
LAMTOR3 LAMTOR5 LARS1 MAPK3 MAT2A MIOS NLK NPC1 NPRL2 NPRL3 OGT OTUD5 OTUD7B PELI1 PIH1D1 PIM1 PIP4P1 PRKAA1 PRKAA2 PRKACA PRKACB PSENEN RBX1 RHEB RHEBL1
RNF152 RNF167 RPS6KB1 RRAGA RRAGB RRAGD SESN1 SESN3 SLC38A9 SPAAR SRC SRMS STAMBPL1 STING1 STK11 SYK SZT2 TBC1D7 TBK1 TSC1 TSC2 TULP3 UBE2W USP4 USP7
WAC WDR24 WDR59 YWHAZ
